Cell type: Early primary s cytes, Testicle
Species: Ovis aries
Database: singleCellBase
Papers: Characterization of sheep spermatogenesis through single-cell RNA sequencing
Tissue: Testicle

Markers, PMID 33197070 (3):
FKBP6, MLLT10, TOP2A
